Organism: Homo sapiens
Source: Harmonizome dataset COMPARTMENTS Text-mining Protein Localization Evidence Scores
Set type: cellular component
Association: protein-cellular component associations from automated text-mining of biomedical literature
Measurement: association by text-mining

Genes (380):
DCTN1, DNAH9, DYNC1H1, DNAH5, DNAH12, DNAH14, DYNLL1, DCTN2, PAFAH1B1, DYNLT1, NDEL1, DYNC2H1, SERPINE2, ZW10, CLIP1, BICD1, COA8, DNAI1, IGHV1-2, NUMA1, NUDC, BICD2, MYO5A, ZWILCH, DNAH8,
DNAI2, DNAH11, DYNC1LI1, KIF11, DYNC1I2, NDE1, DYNLL2, DYNC2LI1, DYNC1LI2, DYNC1I1, BCL2L11, SPDL1, KIF1A, KIF5B, HDAC6, DRC4, NME8, CENPE, DYNLT3, CCDC39, FKBP4, ATMIN, BMF, DCTN3, KIF2A,
MAP4, DYNC2I2, DNALI1, RAB6A, DNAAF1, CCDC40, DYNLT2, IFT46, DNAAF2, ACTR1A, ODAD1, KIFC2, DRC2, MAPT, TUBA1A, ODAD2, SPAG6, ODAD3, MAP2, RILP, SNAPIN, DNAAF5, HSP90AA1, KIF4A, CENPF,
WDR19, IFT172, DYNLRB2, TROAP, RPGR, BICDL1, DNAAF11, KIF3A, SNX4, NUDCD3, CALM2, CALM3, CALM1, HTT, TEKT2, KIF5A, TPX2, IFT27, TXNDC17, PCNT, FOXJ1, CDK5, BUB1B, ZWINT, PAGE4,
IFT80, TTLL9, DYNLRB1, PLA2G7, SPTBN2, TRIM58, DLGAP1, MIA2, DGAT2L6, PAK1, MISP, CDK1, KIFC3, BRWD1, MAPRE3, DISC1, DLC1, SNX6, DNAL4, DNAL1, DYNLT4, DNAH1, DCDC1, DNAAF19, DCX,
TRAK1, HOOK2, NUDCD2, DNAAF4, DAW1, PPP1R7, SUN1, PARD6A, PARD3, CFAP161, IFT74, MYO6, HMMR, KIFC1, KTN1, DCTN4, CDC42, IFT52, KIFAP3, MIS12, HSPB9, NR3C1, MLPH, RHOT1, MAPRE1,
PLK1, NME2, NME3, PVR, DCTN6, RFX3, BDNF, CCDC62, SPAG9, IFT81, NME4, CNTLN, YWHAE, DNAH10, KIF4B, TMOD4, BAG3, HYDIN, MAPRE2, RSPH6A, MKLN1, SYTL3, DNAH7, HSPA4, CLASP1,
TXN, STAU1, CIB3, CETN3, GOLGA3, PPID, RMND5A, KIF15, HS3ST5, FGGY, PARD6G, RAB27A, HNRNPCL1, IFT88, BUB3, BARX2, KIF1B, RAB35, DRC7, PHF12, TTC29, PRICKLE1, FHIP1B, RAB3IP, FUT3,
KIF3B, YIF1B, WWC1, AMBRA1, CCP110, GSDME, KIF1C, MGAM, AURKB, DCTN5, CFI, CAMK2A, EPM2AIP1, SNPH, RANBP2, DLGAP4, ENTR1, NEK7, IFT22, IFT56, RSPH4A, TRIM11, RGPD3, PCM1, FKBPL,
INSC, OSTC, PITX2, ACTA2, SACK1D, ANXA7, FBXL5, IFT57, GPHN, LMAN1, HTR2B, ZMYND10, TTL, NAT14, EML3, ATXN3, KIF2C, MDN1, TRO, NGF, DNAJB1, TECPR1, NEK9, TTC21B, GPR176,
KIF21B, SNX5, WDR35, STK38, NEK6, POTEI, QTRT1, ACT, POTEF, ATP11A, HS3ST1, MYO7A, CSN1S1, DST, SLC3A2, RASSF3, TGFBR2, SNX1, RAB34, DENND5A, DPYSL2, RABGAP1, GPC2, TP53, NIN,
POLL, USO1, ACTG1, ADIG, CDK18, ACTG2, GOLGB1, STUB1, ASTN1, MIR4315-2, MIR4315-1, GOLPH3, MOBP, RTCB, KNTC1, FUBP3, INSM2, ARF1, GSTA3, GSTA4, GSTA2, CPNE1, SPEF2, DNAJB13, CDC27,
RAB3D, SNX8, SUCLG2, CLASP2, GSTA1, CCNB3, KIF23, SOD2, STIP1, SLC4A5, PDLIM1, BUB1, RAB8A, TTLL6, RILPL2, PUS3, NSF, DAD1, TPR, CAP1, VAMP4, ANK1, TEKT1, ARHGAP21, MREG,
RHO, HAP1, NUP133, DLG4, TP53BP1, GPSM2, BBS4, GCOM1, RAB5A, DOK3, PDE4D, TULP3, RIPK1, PAK4, SRRM1, YIPF5, FYCO1, CREB1, MNS1, SPAG1, C1D, PROP1, POLB, SUFU, PLCH2,
CDK16, CRB3, CORO1B, PLEKHB1, DAP3, PSMB1, RAD23A, NME1-NME2, GADD45A, HSPA2, RAD23B, HDGF, NEUROD1, NPTXR, CA2, IL13, ILF3, CXCL5, MYO1B, PRDX2, TOB1, GLI1, LDB3, GRIP1, TNFRSF14,
MT-ATP8, TRADD, CSN3, HNRNPU, RFX1

Gene set: dynein complex
Any of several large complexes that contain two or three dynein heavy chains and several light chains, and have microtubule motor activity. (Gene Ontology, GO_0030286)
